Organism: Homo sapiens
Source: Harmonizome dataset Allen Brain Atlas Adult Human Brain Tissue Gene Expression Profiles
Set type: tissue
Association: gene-tissue associations by differential expression of gene across tissues
Measurement: gene expression by microarray

High expression (116):
AHSG, CLDN4, LIPH, C5orf34, C9orf40, IFT25, CENPF, RAD1, CMTM1, TIMM10, AMN1, BHMT, PPP1R14C, NIP7, MSL3B, TSPOAP1, C2orf69, LOC100128775, CD244, PKD2L1, ATP5MC1P5, PSMB3, DNAJA2, TMEM242, HHIPL2,
RTN4IP1, LYRM4, YAF2, CENPH, PRPH2, NDUFC2, EIF4A1P4, DPM1, CCL28, SLC39A4, PGAM1, CUL2, S100P, ARMC10, UQCRFS1, GOT1L1, NPPA, OCA2, HBZ, GNMT, CD5, SATL1, NPTX2, NOP10, HINT1,
COPS8, GSKIP, ATP5PF, CD52, GLP2R, PSORS1C1, CGREF1, S100A9, FOXRED2, GALNTL5, PSMB7, SLC22A9, VKORC1L1, EXO1, RHEBL1, FDX2, DCK, MLLT11, HBE1, SLC25A26, MED10, NEDD8, SEC16B, HGD, YARS2,
PLA2G4A, ELOC, MICOS10, ARPP19, SNRPD2P1, UBE2T, CHIT1, THOC7, TDO2, OAZ1, ZFP1, LYZL4, ANXA8, LOC644662, ARPC4, RPL31, DNAJC2, DUSP28, ATP6V1A, TUBB2A, DCDC2, EARS2, ASPM, TM7SF3, FBXO16,
MTX2, FHAD1, GPR160, SNCA, SAE1, PPIH, VRK1, PRKDC, DENR, RPL31P11, TOMM5, LRRC57, ZC3H15, LOC644189, GPNMB, UQCR10

Low expression (254):
C4orf33, CARINH, KCNRG, ZNF333, MICALL1, DLL4, CWC15, UPF3A, KRTAP12-1, XPNPEP2, SP1, FUT8-AS1, GUSBP11, ZNF565, ANKMY1, SCARF1, EIF3B, FGFBP1, BRD10, LINC01565, LRP1, TSGA13, SBK1, ADIG, LOC441528,
ARAP1, OR2H2, LINC00467, KCTD3, ADCY4, LYZL6, VESTAR, HNF1B, NFATC1, GIGYF2, ETV3, BBX, SMA4, TOB1, ACTRT1, KRT39, UTP23, TOB2P1, TAF1, C11orf21, TAS2R31, ELN, TAS2R30, NBPF8, LINC01144,
MTRR, C16orf90, KCTD7, VWA5B1, KRTAP19-7, ACTRT2, PRRX1, FTSJ3, TMEM255B, CTRC, MYLK3, SOX18, FAM74A1, FPGT, CATIP, LEMD2, KRT71, TPP2, RRBP1, DBR1, TAS2R19, SCT, CLCN1, LINC02076, NCKAP5L,
CYP4A11, OR4X2, SLC12A9, C11orf16, ARVP6125, SLC6A6, C6orf47, PRR22, C1GALT1C1, ST14, LINC00926, KRTAP4-5, ATP1A1-AS1, CDR1, PLD2, FLJ42393, KCNK17, TAF3, NBPF10, BRF1, XKR8, MTG1, ADAM15, TAS2R43, TAS2R50,
HID1, SCAF11, H1-6, HUS1B, IRF1, CLEC10A, DNAH3, SPATA25, PROX2, PAX7, LOC392264, F2R, HCP5, THAP9, HTR1B, NTN1, LOC284600, MRGPRE, POM121L4P, KPLCE, FOXE3, CLEC11A, TMEM102, MIER3, ITGB4,
ACAP1, KLKB1, ZDHHC8, ARHGEF1, H2AB2, PRRG4, NDNF, TAP2, CREBRF, MC1R, KCTD11, NOP9, PLAUR, FFAR2, ACIN1, IZUMO1R, DAZAP2, LTB4R2, TRABD, NBPF3, TNFRSF18, FGF8, FAM13B, NPC1L1, TAS2R45,
PAX5, FCRL2, RUNX3, ZBED1, ZNF75A, GALNT12, MNX1, CTPS2, NOL8, CDKN2A-AS1, DBF4B, IRAK2, PCDHGA7, PRDM13, GATA6, SYNE3, CEP350, ZNF843, DNM2, SP3, KCND1, CELA2A, LOC100129917, MFN1, TNK2,
LAMA5, ACP7, ADGRD2, TRIM25, H1-0, KCNK9, FAM201B, CCDC174, NOP14, ATF7IP, SPOUT1, ACAP2, PATZ1, RTL3, DEFB4A, ASMTL-AS1, HSBP1L1, ATXN1L, CIMIP7, DUXA, LCE2A, COXFA4L3, PCYT1A, GAB4, GUSBP1,
OR3A3, MXRA8, RFX2, KCNE1, IKBKB, NRDE2, PMFBP1, CXCR2P1, KMT2C, TTC14, CEP85L, WDR75, OGDH, HOXD11, PRKACG, CSNK1A1P1, TAS2R46, ZNF718, PPCDC, SIAH1, PKP1, HCG9, WWP2, HCAR3, TMEM89,
PCSK7, NAPSA, HSPA1B, ALDH3B2, IL12RB1, MRPS5, PARP10, OAS2, KRTAP19-1, EXOC3L1, SHPK, MYADML, FER1L5, OASL, ARPIN, LLGL1, ELMOD2, SUGT1P1, GIPC3, ZNF275, SEMG1, C8orf74, KRTAP12-4, GTF2I, PGK2,
TRIM65, LLGL2, MAP3K2, KRTAP8-1

Gene set: inferior temporal gyrus, left, lateral bank of gyrus
